# smooth muscle cell apoptotic process

Organism: Rattus norvegicus
Source: Gene Ontology annotations
Aspect: biological process
Evidence codes: ISO sequence orthology

Any apoptotic process in a smooth muscle cell. Smooth muscle consists of non-striated, elongated, spindle-shaped cell found lining the digestive tract, uterus, and blood vessels.

Genes annotated directly (1):
- Map2k4 (mitogen activated protein kinase kinase 4): involved in, ISO

Further genes annotated to more specific terms (1):
- Prnp (prion protein)

Identifier: GO:0034390
Synonyms: apoptosis of smooth muscle cells; programmed cell death of smooth muscle cells by apoptosis; programmed cell death, smooth muscle cells; SMC apoptosis; smooth muscle cell programmed cell death by apoptosis
Parent terms: is a muscle cell apoptotic process
Child terms with annotated genes: vascular associated smooth muscle cell apoptotic process (1)
